positive regulation of motor neuron migration (GO:1905485)
Caenorhabditis elegans, WormEnrichr library Coexpression Predicted GO Biological Process 2018

Set type: genes predicted for the term from their co-expression with genes already linked to it

Genes (190):
aat-3, acy-1, acy-3, aex-3, afd-1, ajm-1, alg-1, apa-2, apl-1, aqp-2, asd-2, ast-1, atf-2, atgp-1, B0198.3, blmp-1, bug-1, C17H11.6, C56G2.4, cam-1, ccep-290, cdh-3, cdk-14, ced-11, ceh-20,
ceh-22, ceh-31, ceh-34, ceh-37, ceh-48, ceh-6, cgef-1, che-2, clec-78, cls-3, col-121, col-76, crb-1, cst-1, cwn-1, daf-19, daf-3, ddr-1, dep-1, dgn-1, dlg-1, dma-1, dpy-17, dpy-23, dpy-27,
dsh-1, dyf-1, dys-1, ebax-1, efn-2, egl-19, egl-30, egl-38, egl-44, egl-46, egl-5, elt-3, elt-6, exc-5, exc-7, eya-1, F10E7.9, F14B4.1, F43B10.1, F47G4.4, fmi-1, frm-2, frm-3, ftt-2, gap-2,
gid-2, gldi-4, gldi-7, grdn-1, hbl-1, his-71, hlb-1, hlh-30, hst-3.2, ikb-1, ina-1, jac-1, jbts-14, jmjd-3.1, jnk-1, jph-1, kal-1, klc-2, lad-2, ldb-1, lgl-1, lim-7, lin-11, lin-17, lin-59,
lit-1, lrch-1, mab-20, mab-9, madd-2, magi-1, mapk-15, marc-4, mec-8, mig-10, mig-15, mig-2, mks-3, mps-2, myrf-2, nab-1, nhr-25, nphp-1, nsy-4, pat-4, peb-1, pha-4, plr-1, plx-2, pmk-3,
pros-1, pry-1, ptp-3, ptrn-1, rabr-1, rgl-1, rgs-1, rhgf-2, ric-3, rrc-1, sad-1, sax-3, sdn-1, sdpn-1, sem-4, sfrp-1, shn-1, slo-1, slt-1, sma-9, smp-1, snf-1, soc-2, spc-1, sup-12,
sup-37, syd-1, syd-2, syg-1, syg-2, sym-2, tbx-2, tlp-1, toca-1, tol-1, tsp-14, ttx-1, twf-2, twk-11, twk-31, uig-1, unc-112, unc-115, unc-129, unc-130, unc-14, unc-3, unc-36, unc-44, unc-5,
unc-53, unc-6, unc-70, unc-73, unc-83, unc-84, unc-86, vab-23, vab-3, vab-9, Y67D8C.9, zag-1, zfh-2, zfp-1, zoo-1
